ceh-48 (One cut domain family member) (part 1 of 4)
Caenorhabditis elegans, TF2DNA, genes with a predicted binding site upstream

Predicted targets (11014):
ogt-1, syx-18, ikb-1, F11D11.4, shpk-1, T12B5.14, ver-4, F14F8.9, fbxb-98, sre-20, zipt-2.4, T28A11.4, srh-291, odr-3, Y71G12B.3, C15F1.5, F10E7.5, hzl-1, dcap-1, M02G9.4, ZK512.7, col-116, lgc-33, nssp-87, ugt-13,
uev-3, T15D6.5, wdr-4, hpk-1, fbxc-23, dhs-28, H01G02.4, F52E1.3, srr-7, nspf-3, nkb-2, Y59E9AR.9, acbp-1, W08F4.1, his-37, sftb-6, C09D4.9, lgx-1, K03B8.14, Y105C5A.10, M01E5.1, T22C8.1, T08B1.1, T26E4.7, Y43B11AR.3,
T27A1.1, fnip-2, D1054.18, irld-20, cha-1, B0222.10, ctf-4, Y39B6A.43, C16C8.18, F46C5.2, K02F2.5, kbp-5, mlt-2, rig-4, clec-62, ZK899.2, Y92H12A.2, sri-24, F37H8.5, F23F1.10, F59B2.15, C27D9.2, B0281.5, F25H9.2, F09B9.5,
Y39G10AR.11, ZK1290.1, F56D6.12, T28B8.3, patr-1, tin-10, F11A1.2, asd-2, Y105C5B.20, mmab-1, M110.10, aqp-7, clec-248, srw-108, pqn-52, srw-97, Y18H1A.8, aly-1, ndua-8, srz-85, cpsf-3, lite-1, F54D12.4, D1053.4, col-135,
F42C5.5, tig-3, Y66D12A.11, K10C2.7, C32E12.4, F40F8.11, T20B12.5, pinn-1, C47D12.2, cyp-25A5, lgc-13, spgt-1, aman-2, clc-15, gck-1, F55G11.7, sms-1, C18B12.4, aagr-2, Y37E11AL.2, F46H5.5, ZC449.2, F55C12.4, tdpt-1, sel-11,
C04E12.5, T17A3.12, srz-76, pop-1, F08F1.4, Y71F9AL.7, tkr-1, sra-2, pax-3, hbs-1, elo-8, clp-1, dpy-4, fbxa-91, D2062.4, Y82E9BR.9, nhr-21, fbxb-62, Y47H9C.15, F02E8.4, gly-9, otpl-2, hpl-1, W02D7.5, Y57E12AL.1,
egas-2, srab-22, F02E9.7, K07E8.1, fbxa-50, T23G11.1, E02H4.4, iffb-1, srv-5, pfd-5, F55D1.1, ptr-14, K01G12.3, rrp-8, Y41E3.18, ttr-28, C02B8.6, K12G11.6, apb-1, hint-1, npr-6, C48D5.3, T09F3.2, snpc-3.1, ZK688.11,
fbxc-7, srt-12, M163.1, F58D12.3, cest-5.2, nhr-53, R151.4, exc-13, Y41E3.461, pfas-1, srx-86, marc-2, C18D11.1, Y38A10A.2, T01C4.8, gdi-1, snb-5, scm-1, fbxa-42, mix-1, ZK622.5, F17A2.13, R05A10.1, T22F7.3, F23A7.8,
Y106G6H.16, F10C2.3, str-87, istr-1, vps-16, C52A10.3, Y69A2AR.14, bbs-2, F08G2.7, Y62H9A.13, ooc-5, math-20, str-148, gpa-13, sysm-1, spr-1, F14H3.15, T25E12.14, grd-5, lact-3, T28A8.2, lgc-25, Y43C5A.4, cyp-25A3, srw-33,
T14F9.2, gei-18, T03F6.9, nhr-208, lir-2, pcyt-2.1, lgg-1, rskd-1, rps-19, dnj-5, mec-19, stam-1, srx-73, msp-64, nspg-10, chil-15, ptr-8, C10E2.4, math-8, hda-3, oac-32, F59A6.3, T14B4.5, lin-31, W03B1.3,
Y17D7B.3, F40G9.7, C23H5.15, Y82E9BL.3, F53C11.1, rnh-1.1, Y54G2A.28, VB0393L.2, lido-14, F07G11.7, rab-7, oac-58, H14N18.2, eyg-1, C46E10.9, Y37H9A.1, odr-1, fbxa-21, fbxb-119, fbxa-101, cal-4, fut-3, rab-11.1, elt-3, fbxb-81,
C40C9.4, T23F11.4, ZK430.5, Y46G5A.34, Y67H2A.7, twk-30, W03F9.4, dsl-2, fbxa-72, sra-35, R01E6.2, pbo-5, nsph-1.1, tag-244, srw-85, pes-10, ZK897.10, pfd-6, C44C10.6, M04D5.4, F25H5.8, W01D2.3, rps-6, gst-35, Y54G2A.18,
K10C2.6, mtq-2, ppk-1, ada-2, nspa-9, cdh-5, Y55F3AM.11, C06G4.4, srg-22, Y50D4C.2, lin-65, prp-4, T10C6.6, pkc-1, ZK1290.7, chil-11, tag-229, swan-1, T06G6.8, lit-1, srab-18, attf-3, egrh-1, ckc-1, R13H4.2,
sri-65, C35B1.4, gap-2, tap-1, F58A3.3, srz-66, nhr-255, dhhc-12, F19D8.2, gtnt-1, unc-15, E04A4.3, Y71H2B.2, dct-13, W03F9.9, slc-28.2, srh-41, F26D2.14, fbxa-104, clp-3, F19G12.1, ngat-1, T09D3.3, T21G5.1, sre-55,
ent-6, cox-15, F09C12.8, frpr-13, F46F5.8, C40H5.7, T24H10.5, npp-22, sst-20, Y75B8A.33, F22B7.3, scrm-6, cul-2, emg-1, gop-2, 21ur-12508, taco-1, R09H10.3, mppe-1, C06B3.16, fbxa-97, F56H11.2, scav-2, rev-1, srz-105,
pgp-10, lect-2, dgs-1, snt-3, F36D1.6, ceh-8, dhs-2, Y116A8C.29, alfa-1, nsy-4, F56A8.8, C09G5.7, ifas-3, F08G12.5, srsx-22, C50F2.7, srz-58, F40F8.5, srg-2, R05H10.3, sor-1, alg-5, dph-6, ZK643.5, gmeb-3,
irld-60, lec-11, fbxa-162, algn-9, T13H5.8, R08E5.4, F31B9.3, vpat-1, fbxa-23, math-11, fmo-3, spk-1, T26G10.9, F21F3.7, K12H6.8, C45G7.4, twk-21, hsp-1, C55C3.4, T25B6.5, fog-1, F17E9.2, ippk-1, famp-1, srd-28,
tag-273, C17E7.4, F07F6.1, F55G7.4, nmrk-1, cep-1, F57B1.5, lid-1, inft-2, frpr-12, fbxb-15, spig-9, W06D11.5, T20H9.6, C09E7.9, D2005.7, dct-16, sqst-1, C25H3.17, T10H4.4, sap-140, vha-12, srh-241, F13E9.11, lin-29,
ins-27, csnk-1, Y53F4B.10, rnp-3, glit-1, pas-1, K07E3.2, T15H9.4, rpn-7, nspa-8, BAH-4, cul-1, ari-1.3, F36F2.1, C36F7.5, T10D4.1, C46E10.3, nlp-91, acr-21, txt-7, math-21, Y73B3A.21, F15G9.2, lir-1, daf-38,
F14B6.3, rsd-3, M163.9, F08F3.1, T23G11.7, C54E4.5, lmn-1, F35H10.5, R05A10.2, ugt-59, Y106G6E.1, F57C12.2, K08H2.10, fbxa-150, srbc-79, cogc-4, srh-75, dct-14, Y75D11A.6, C34B2.3, cnx-1, F48G7.7, clec-172, spi-4, asp-6,
apn-1, lgc-47, cest-2.1, lgc-42, snr-3, timm-17B.1, nhr-5, Y105C5A.15, srsx-32, Y73F8A.36, T26G10.1, F57E7.4, egg-5, npp-19, F31E9.3, mfsd-13.1, fkh-8, pqn-82, spe-41, srz-16, C32B5.15, Y87G2A.13, msrp-3, C47F8.5, nhx-9,
mig-10, C05B5.1, pals-16, gogo-1, T26E4.3, F20D1.3, nobh-1, ubc-17, Y43F4B.10, rps-9, Y43E12A.3, gsp-2, ddx-17, F11A6.15, vab-8, K09C8.8, lbp-3, Y48A5A.3, dmsr-5, duo-3, C39F7.5, ttr-6, Y67D2.5, vps-53, H05C05.1,
tcc-1, Y116A8C.49, pas-2, srf-5, W02B12.13, F53F4.18, Y73B6BL.12, B0336.13, T28D9.1, nstp-8, nssp-25, EEED8.3, scrm-5, K12B6.9, C05D2.8, uaf-2, T22B2.3, cisd-1, C30A5.16, dod-22, T23E1.3, C24H12.4, F32H5.4, nhx-4, fbxb-26,
lin-53, srw-94, zmp-4, pals-23, irk-3, F15G9.3, dhs-30, grl-19, bub-3, F41B5.1, sra-4, fbxa-27, D1086.7, R07E5.6, prcc-1, K04B12.2, ptr-18, C24D10.6, mdt-18, M60.4, btf-1, jac-1, T08G3.6, clec-135, txt-8,
clec-66, C37A5.7, spp-16, his-24, F54D5.15, vps-26, Y51H4A.16, srt-42, mab-21, Y106G6H.1, T22C8.4, pugs-2, sms-3, C34C12.2, srx-8, F33D11.6, dep-1, K10D11.2, T16G12.1, bus-2, nmr-2, taf-6.1, spin-3, R13A1.1, vha-8,
D2023.4, npr-34, F41E6.8, C35A5.4, gtnt-29, ccch-3, clec-2, pfn-3, C01G12.9, exos-3, ZK1240.4, acdh-5, clc-4, rgs-6, timm-23, F42G2.7, daf-11, sdz-26, cutl-8, F40H6.5, set-1, rpt-5, paic-1, clec-146, ndub-8,
hphd-1, scl-7, lgc-23, eif-3.J, F40F12.9, str-258, gtnt-43, srb-9, sru-33, pqn-54, dmsr-16, T08B6.4, Y6G8.14, col-158, irld-30, W09C2.9, nhr-256, Y97E10AR.3, nhr-94, vps-60, melo-2, sre-34, Y37D8A.8, F49C12.2, tasp-1,
F21H12.3, cup-5, ZK1248.15, ZC53.4, C17C3.11, F37A8.5, acdh-7, C36C5.12, set-8, ccm-2, srh-277, rpl-27A, mam-5, fbxa-90, hbl-1, pch-2, srh-194, ubh-1, Y39A3CR.5, F39F10.4, C41H7.9, AH6.3, C56G2.15, C29F5.5, meg-4,
M04C3.1, act-4, mrrf-1, H27M09.5, ubc-14, spe-17, Y66D12A.16, Y82E9BR.19, W03A5.1, T23F4.5, F52G3.4, B0310.2, nas-28, srd-58, fbxc-49, Y57A10B.7, clec-264, ipla-7, nprl-3, mrp-5, F19F10.8, set-20, coq-6, twk-43, kin-16,
ehbp-1, Y71G12B.18, C03B1.14, K07A1.17, algn-3, Y39A1A.17, sfxn-2, cest-2.2, B0025.4, gtf-2E2, his-71, D2030.7, gst-4, folr-1, D2045.9, rbm-3.1, C38H2.2, col-8, dpy-8, cat-4, spe-18, mec-3, fut-2, fipr-6, ins-15,
F17E9.5, haf-4, srbc-32, nlp-14, gbb-1, F30A10.2, Y50E8A.1, C36B7.4, Y49E10.21, hcf-1, let-268, sdz-24, irld-16, ZK484.7, ddl-1, nhr-221, pals-6, Y17G9B.2, ran-3, R01B10.3, K10D3.4, ubc-1, T24A6.7, C36C9.4, Y57G7A.6,
bra-2, C55A1.11, pals-1, wbp-4, F47B10.6, K05C4.3, Y45F10B.9, Y73C8C.10, set-5, W05F2.6, C32B5.7, zig-9, C01F6.14, C14A11.9, Y69A2AR.23, srj-38, Y71A12B.12, B0457.2, rps-16, mop-25.2, col-78, twk-39, sinh-1, W04A4.3, idpp-13,
C54C6.4, lnp-1, F27C1.13, zipt-7.2, B0304.4, T05C12.11, adt-2, tbc-19, F29B9.12, C41D7.1, tomm-7, fbxb-107, dsl-5, K01A2.5, arp-1, spr-4, btb-11, F28E10.4, rbg-1, R11F4.3, scl-10, nep-6, mob-1, phaf-1, ugt-64,
mai-1, mekk-3, T28C6.5, lgl-1, chil-10, F07F6.8, K09C6.2, srsx-40, C46A5.1, srt-36, acbp-8, Y62F5A.10, his-54, gtnt-12, cest-8, gln-6, fbxc-8, mlc-4, ceh-41, srlf-6, swt-5, F41H10.9, srb-8, F23H12.3, cyp-33C11,
Y55F3AM.21, col-3, AH6.17, gipc-2, C29F4.3, let-383, vps-25, nep-4, gtf-2F1, T02H6.3, gpa-3, Y59E9AR.2, grd-9, rad-51, D2024.5, F55A11.7, F53F8.5, W01D2.6, C02E7.8, M6.4, M88.3, B0507.3, eftu-2, dos-1, T22C1.11,
snx-13, csn-1, ifet-1, C35E7.10, afd-1, mct-1, F17A9.4, abi-1, fipr-8, K05B2.4, F44D12.2, abu-3, piga-1, flp-24, swan-2, R05A10.8, W04G5.9, K08H2.2, txt-14, F46G10.4, T08G3.7, eif-1, ZC334.7, pqn-74, ndx-4,
F18E2.15, K02F6.6, puf-6, C16C8.22, F01D4.5, C17G10.7, nuc-1, gld-2, Y42H9AR.2, F27D9.12, Y50D4A.1, C14A6.8, nhr-23, K07D4.6, scav-6, tsp-2, rpac-40, spp-31, trr-1, his-41, srz-60, nsph-3.1, F36H12.16, W10G11.4, F56C3.7,
T05F1.5, gtnt-20, aat-4, str-16, ZK795.2, lido-4, nhr-153, srbc-61, ostb-1, abch-1, ddo-1, smrn-1, Y75B8A.23, hpo-33, sdhd-1, T13C5.9, trp-4, F28B12.1, F54D5.7, ZK1240.8, pho-1, Y76B12C.9, F56F11.1, F56A4.6, ima-3,
bud-13, sodh-2, set-3, Y22D7AR.6, C18A11.1, C44E4.5, set-4, spp-9, C45G9.9, nkcc-1, obr-1, B0563.1, Y22D7AR.12, Y69E1A.3, nubp-1, clec-240, hgap-1, srh-167, enpl-1, T28D9.11, hlh-3, hpo-29, srab-13, ttll-11, T15H9.5,
Y71H2AM.25, C16B8.2, ZK856.16, srw-122, F20C5.7, srgp-1, Y67D8C.6, F41D3.8, bgnt-1.6, clec-156, srb-15, F21D5.3, Y53C10A.10, T20F10.2, bli-3, C04E7.3, T21E8.7, phat-3, Y71A12B.15, adsl-1, F57G4.10, lin-18, C18D4.4, C53B7.3, F40F8.12,
nep-17, nlp-31, sel-15, E04F6.9, nlp-57, Y38F2AR.13, dap-1, fbxa-22, gpd-4, dnc-6, K01D12.1, T27E9.2, pud-2.1, ocr-1, ZC239.17, sec-61.G, sftb-1, cmtr-1, str-44, phf-33, ceh-74, F10E9.7, mrpl-32, him-14, W01B6.4,
fbxb-44, wshc-5, srbc-51, T26A8.4, snu-13, F56A8.5, mcm-3, zif-1, got-1.2, W09G12.10, fbxc-33, clec-174, fbxa-92, chin-1, csp-2, col-20, cdh-8, F35E8.1, srx-133, fzr-1, Y32H12A.7, msrp-5, M02B7.7, snr-5, syd-1,
pqn-18, frh-1, sre-32, sri-5, K08H2.7, nhr-121, C43E11.12, thoc-3, F26G1.3, rmif-2, ccm-3, R144.10, C15H9.3, R11E3.1, fld-1, elpc-2, R05A10.3, immt-2, ZK54.3, nhr-18, F26G5.1, K06A4.7, strm-1, F21D9.1, rdl-1,
rcat-1, pmk-1, spe-8, F44E2.8, grd-12, F20B6.6, F27C1.4, cwp-4, C34B4.5, Y50D4C.5, E01G4.5, dod-21, F28B1.4, F31D5.7, T02H6.4, ssp-37, F10E9.11, ncs-4, srbc-70, clec-34, F52E4.5, cutl-4, pqn-59, gpa-5, swsn-9,
tbcc-1, C49G7.7, unc-51, Y50E8A.11, F41C6.6, R06A10.5, F53B7.4, dnj-3, csn-6, his-17, ulp-3, M151.1, C33H5.1, C47B2.2, Y73B6BL.29, gpa-2, str-15, C01H6.3, unc-89, him-4, fip-3, F18C5.5, T26C11.8, W02D9.7, ceh-40,
ech-3, clec-19, ZK1240.3, ngp-1, C38H2.3, F27E5.8, T03F6.10, K09C4.5, T09B4.8, hpo-40, fbxb-22, C43F9.5, K09E4.4, Y48G9A.6, aexr-3, pid-3, gcy-15, srh-128, bud-31, nssp-85, F46F5.15, F26D11.12, F48E3.6, C03H5.7, Y71A12B.8,
R02F11.3, mtcu-1, W07E6.5, dhs-22, sek-5, ZC239.16, str-63, igeg-2, B0524.4, srh-255, smz-1, F22G12.8, R11G10.3, apl-1, clec-207, sepa-1, W02D7.4, F16G10.8, F49E12.12, nssp-83, wht-5, rgs-5, Y69H2.9, nas-1, best-23,
B0546.3, srx-50, melo-3, C44F1.1, sbds-1, fbxc-2, atf-4, Y11D7A.10, pfk-1.1, ubc-23, cccp-1, dgk-1, F21C3.7, txt-6, egl-46, ZC513.1, R02F11.9, F29G9.1, F56C9.10, dkf-1, T22B7.4, pqn-70, unc-70, T25B9.8, btb-5,
cdc-42, gcst-1, idpp-9, K02E2.6, F20G4.2, D1086.6, W03G11.3, T02B11.9, B0304.2, K08B4.7, F10G8.2, C47E8.1, F35C8.8, cyp-13A12, K07G5.5, C04E6.4, gphr-2, try-4, B0302.2, math-16, pigt-1, ZC581.9, sel-1, F54B8.1, T27A8.5,
F23D12.3, aldo-1, ZK973.9, srt-43, C49D10.7, F27C8.2, C06B8.2, M70.2, col-119, pudl-1, pigk-1, cyp-23A1, cyp-35C1, F45D11.5, fipr-25, C27H5.2, Y105E8A.20, Y51A2A.5, F16G10.9, ugt-12, Y26E6A.3, atp-3, irg-4, ran-2, Y7A5A.1,
srx-85, ndub-10, unc-82, pck-3, C50E3.11, ZC190.9, Y39A1A.16, Y47D3A.31, rbc-1, B0507.2, T08H10.3, ttr-53, Y105C5A.1274, F12A10.1, Y111B2A.9, abcf-1, nssp-6, hhat-2, cox-5A, par-6, nspa-6, acs-10, nhr-16, F58B4.7, B0207.6,
nte-1, sre-9, nhr-274, F42A9.9, atg-18, sru-36, Y40C7B.1, sri-25, F28B1.2, taf-10, C28F5.1, srh-208, mig-15, F19C7.3, fbxb-43, R102.4, srx-125, F54D12.9, Y17G7B.21, T24H10.4, ZK262.19, cest-1.1, T28C6.7, W02D3.4, ZK688.7,
ttr-48, T18D3.1, klp-18, C01G6.4, T22F3.10, vrp-1, aexr-2, pde-1, T23B3.5, Y49E10.25, daf-3, cri-3, ttc-7, Y119D3B.14, tfbm-1, cpf-1, F46E10.18, cec-2, nhr-78, Y41D4B.4, paf-1, flp-10, F46A8.11, F14H3.9, aho-3,
tric-1B.1, tads-1, K01A6.4, 21ur-15312, thn-5, frk-1, K08B4.5, memb-1, fbxc-12, R01H10.4, C39B5.2, C50H2.4, egl-13, K02D10.1, dac-1, rpl-9, srg-65, ckr-2, F44E7.3, F45F2.9, F20A1.2, nhr-44, F55C9.3, ZK1098.6, C09B9.85,
C25F9.11, ZK418.5, W04G3.5, sas-1, eor-1, T05B4.8, C49H3.16, C05C12.6, fbxb-59, grsp-3, pqe-1, Y37E11AL.1, sri-54, str-230, pha-2, hsp-12.2, C06A5.12, F28E10.5, Y51B9A.14, set-14, ZK813.3, B0393.7, prx-14, blos-4, tipn-1,
npr-2, sdz-18, fbxa-169, vtip-1, pdxk-1, coq-2, F08A8.8, ZK673.5, C08F8.3, F35H12.1, fipr-17, B0524.6, rrf-1, ZK673.11, shq-1, F53C3.7, ntc-1, catp-8, pugs-9, M02D8.7, col-137, hmg-11, flwr-1, srbc-42, cec-7,
hda-10, srj-53, cogc-2, grd-2, ptp-5.1, btb-20, nhr-26, ZC239.14, inx-22, F19C6.3, C18H7.13, cyp-34A6, F33E2.6, dbd-19, Y49A3A.4, Y57G7A.1, clec-54, nyn-2, W07G4.2, dtmk-1, lsy-12, syx-16, Y47D3A.20, tbc-9, F23H11.7,
C17F4.12, lam-3, ceh-54, F57F5.3, dsl-3, F30A10.11, sel-9, B0207.10, C17C3.15, swip-10, W02B12.1, sre-11, srg-60, ulp-2, pqn-8, kin-21, tomm-20, vab-23, T05E12.3, srh-46, F44E2.6, C46C11.4, Y39B6A.34, flp-32, C55A6.11,
lelo-4, srj-21, F30A10.14, srz-90, nssp-90, Y67D8B.3, athp-2, nstp-5, sgn-1, ceh-33, hpo-35, B0495.7, best-6, kin-34, nola-3, vha-4, Y43F11A.4, rsp-6, nspb-12, K07A1.1, K12H6.7, F37B12.1, rab-3, srt-37, ZC15.5,
F37D6.3, lin-39, C31E10.4, ivph-3, swd-2.1, arrd-23, cnc-8, syx-6, dpy-10, Y32B12C.1, T10C6.15, Y39A1A.24, F43G9.8, ttr-29, krr-1, F56F11.4, oac-14, slc-25A46, M01G12.9, grl-6, eat-20, mff-1, maea-1, coh-3, fbxc-45,
F25F8.1, gfm-1, F47B3.1, dpf-2, rtfo-1, ctg-2, R05A10.4, mrps-30, K10C9.7, B0207.11, ptrg-1, T02H6.5, Y54E10A.6, W07G4.1, stn-1, C53A3.1, T27A10.5, popl-1, cpin-1, C12D12.1, cnc-7, W08F4.3, C15C6.3, dhcr-24, srh-303,
srg-51, egl-17, wshc-2, T26H5.4, C52A11.5, myo-5, C36H8.1, T03F1.11, F59E12.6, Y97E10AL.1, W10C8.6, fbxb-69, srbc-77, ccdc-12, C27H6.8, txdc-9, C28G1.2, spcs-1, D2092.10, F41G3.10, zmp-3, C05D12.5, R12B2.2, sec-12, rbg-2,
C35D6.3, oga-1, Y41C4A.7, C16C8.10, Y48G8AL.12, srx-114, ceh-21, aakb-1, F07F6.7, srab-1, nas-31, glb-24, vps-32.1, sid-5, arrd-14, K08E7.5, cfh-1, W04D2.4, ttr-7, rpn-13, mrps-18B, T23F2.4, pes-8, Y102A11A.5, eif-3.C,
tba-4, sumv-2, suds-3, T07G12.2, F10G7.6, viln-1, B0379.6, rrsr-1, Y57G11C.30, rde-3, F52H2.1, str-185, C18H2.2, ife-2, lin-11, srd-44, F57B1.8, F56A8.4, mtm-10, vep-2, glb-14, nhr-150, nspd-1, gst-34, dpy-20,
Y41C4A.18, gpx-4, pro-1, sdz-20, srdh-1, Y39B6A.18, srz-83, vms-1, T19D12.9, gskl-2, R105.1, prx-12, C53B7.2, F54F7.2, glr-4, B0563.9, hsp-25, C07D10.6, Y43F11A.1, mrpl-45, cepr-104.3, T09F5.10, ZK829.1, K04G2.4, T05B11.7,
syp-3, C46H3.1, C54E10.7, R10E11.9, selt-1.1, sorf-2, B0228.6, suex-2, srh-20, F58G1.13, C52B11.5, str-131, Y53G8B.1, Y38E10A.14, K08E3.2, C17C3.24, nhr-56, C26E6.12, C50F4.12, F09E5.11, F42E8.1, tph-1, C30E1.4, daf-9, ztf-13,
aakg-1, R10E4.6, sft-1, eif-2Bdelta, D1044.7, lact-8, kvs-5, F44B9.9, grsp-4, C03C10.9, pqn-25, Y51H7C.7, sma-3, srd-27, ZK105.3, nhr-152, F16G10.1, pes-9, sop-3, vps-52, Y54F10AR.1, fbxc-37, glrx-3, peli-1, fbxb-86,
clec-203, bus-22, T27A8.4, strl-1, srbc-31, H06H21.11, mdt-20, Y59H11AR.4, fbxa-208, srw-137, mec-2, pes-5, arrd-4, Y37D8A.19, ipp-5, srd-31, sol-2, mafr-1, chil-5, R05G9R.1, ndub-2, ckk-1, Y48A6C.4, clec-24, ubxn-1,
F07B10.4, Y51A2D.13, Y81G3A.1, cyp-33E2, stl-1, R13H9.6, F44D12.19, dbd-4, R05G6.10, srh-223, K07E3.9, jmjd-5, csn-2, F55G11.8, bath-43, clp-4, C04B4.2, ZK418.6, ppfr-1, F58D5.5, rrf-2, R05G6.5, ZK666.15, T12A7.7, dib-1,
T04C9.1, twf-2, F32H2.12, fbxb-45, mrps-18.C, B0228.7, srbc-2, F13A2.6, Y17G7B.8, Y49E10.30, srh-111, F42G4.7, C13A2.9, C04B4.6, W04A8.2, nlp-49, srz-15, srw-111, phf-34, ntl-3, gas-1, C08B6.11, skr-14, T24F1.7, cgr-1,
tag-52, pno-1, kvs-3, ZK930.4, F52C6.14, Y69A2AR.24, Y48C3A.18, emb-4, lpr-5, F21D5.7, T11G6.3, nhr-114, chil-1, C35B1.9, best-10, Y10G11A.90, kqt-3, vps-24, nrf-5, fbxa-40, pqn-88, Y70C5B.1, srbc-76, Y62H9A.3, cul-5,
gtf-2H1, F19B10.11, K10B3.1, unc-95, clic-1, F13A2.1, tsp-21, spe-40, F21A3.4, sec-31, etfa-1, F46B6.2, T28A11.3, F23A7.5, clec-127, srh-3, tyr-4, C16D9.8, Y47H9C.8, F13D2.1, ZC132.8, F56A11.6, apc-11, plk-1, EEED8.2,
taf-4, Y116A8B.1, Y18H1A.2, crh-2, unc-63, srh-297, Y57G11C.23, fkb-2, Y116A8C.37, citk-2, spig-10, ZC204.14, rps-27A, C25E10.11, F37C12.21, srh-59, idpc-7, cutl-17, C40A11.7, C23H3.2, mrps-26, C44B7.7, srx-24, ipgm-1, B0034.2,
dagl-2, Y51A2D.18, C53A5.13, cpt-6, ril-1, enri-1, prp-17, C30E1.3, sdz-6, tfg-1, nxf-2, clec-28, hsp-90, ZK666.14, rlbp-1, ima-1, odr-8, D1022.5, Y105C5B.19, cox-18, cpr-3, DC2.5, Y47G6A.31, trmt-6, top-1,
T01G6.1, idpp-7, AH9.3, C17G10.3, ilcr-2, gadr-1, Y69A2AL.2, ddp-1, K03D3.14, fbxb-82, lbp-8, unc-108, Y23H5B.2, copa-1, F35E8.9, nyn-3, B0464.9, Y71G12B.2, T10G3.2, C50F4.10, F37F2.2, srz-14, glrx-5, Y41D4B.6, H08J19.1,
Y47H9C.9, gtnt-23, nhr-263, mrpl-9, chaf-1, hot-4, sel-5, F55F10.1, M01A8.1, C24D10.5, Y46B2A.3, R07E5.11, row-1, phat-2, Y46G5A.20, pqn-26, C01G10.18, nlp-78, K02E2.8, K09E2.1, dhhc-4, best-24, Y65B4BL.7, unc-78, dph-1,
F17E9.3, str-164, mdt-8, Y71A12C.2, Y53H1B.2, pcmd-1, srh-296, malt-1, nos-2, atm-1, obr-2, plc-3, R04B5.7, R09F10.1, ugt-18, ctsa-3.1, cox-17, erp-44.3, gcy-20, trhr-1, cdap-2, his-18, try-5, tsg-101, K07B1.4,
cylc-1, sir-2.3, poml-3, 21ur-15364, C08F11.17, D2096.12, ifo-1, sptf-3, grld-1, C28D4.8, acly-2, Y48G10A.1, srh-282, zhit-1, cest-9.1, tald-1, F13C5.2, srh-73, eas-1, C26B2.5, F40H6.2, igdb-3, C38C3.3, Y54F10BM.13, Y59E9AR.10,
T24E12.3, igdb-1, lido-13, skr-13, clec-118, gls-1, F35A5.1, hal-2, F22D6.15, lelo-1, Y37H9A.5, C15H7.3, Y26D4A.3, ugt-27, hot-7, C56G7.2, snf-7, magu-1, F36D1.5, F10C1.8, T26G10.8, skr-19, pkhm-2, C02B10.6, pcca-1,
C49H3.4, F49E2.2, cpd-2, cup-2, srh-142, sri-60, Y54F10BM.12, F08F3.8, cdc-25.2, dao-5, F16B4.6, rplp-0, srt-6, F28H1.1, srz-48, Y57A10B.2, W04H10.1, rabn-5, nhr-128, coa-3, nduf-9, Y48E1C.4, C44C10.12, T02E1.6, csa-1,
T22F7.4, gmps-1, F38A5.8, nhr-198, K05F1.1, lpd-6, F20D6.5, F20D6.11, Y49F6B.6, ceh-57, R04B5.5, lin-14, F15D4.4, C51E3.9, grl-16, lin-36, str-264, shl-1, edc-4, let-418, xtr-1, F18H3.4, F45D11.14, sdz-15, C28H8.5,
R05D3.3, clec-40, rabr-3, nceh-1, npp-5, mut-14, ZC412.3, clec-231, Y52B11B.1, clec-223, kin-33, T06A10.2, phka-1, srx-45, Y51A2B.6, clec-36, E03H4.4, nhr-100, rig-1, K07C5.3, srd-75, snai-1, W09C3.8, F41C3.7, F07H5.10,
uso-1, atln-1, fbxa-77, chil-4, Y45G5AM.6, C06E2.9, mrpl-16, bbs-4, Y39G10AR.32, csb-1, ikke-1, ZK757.2, ugt-17, C16A11.10, T05A12.4, 21ur-15540, aqp-10, ZK354.9, pudl-2, flp-22, cct-5, ilys-3, papl-1, M04F3.2, crls-1,
C29F9.8, F14D2.11, swsn-4, abt-6, ceh-44, C33G3.5, C50D2.2, F49D11.11, hira-1, C45G9.14, F45D11.16, mdh-1, Y113G7A.13, Y67D2.2, fbxc-10, Y43D4A.6, rde-1, gei-14, prx-13, xpc-1, C54G4.2, F57B1.1, H14E04.3, polg-1, mma-1,
ZK813.4, F01G10.9, F14H3.12, jmjd-3.1, F54F2.7, R09H10.2, C31C9.6, K08A2.2, nhr-178, Y82E9BR.14, Y71F9B.6, lido-12, mrps-33, pdf-1, lep-2, arl-8, C26B9.3, fbxb-57, ndub-3, sym-4, C49C3.11, ccep-135, T02H6.11, fbxb-85, Y4C6B.2,
C06E2.5, Y41E3.22, srd-8, F44F1.6, smc-5, F47D12.7, pll-1, cids-2, hpo-32, rheb-1, Y49F6A.5, dhs-23, tor-1, nhr-35, vhp-1, dpy-13, F38A1.15, lin-3, C01G10.7, F15B9.6, gspd-1, best-9, C15C6.2, srd-64, wdfy-3,
Y73F8A.32, C26B2.8, R08E3.2, Y73B3A.13, unc-49, herd-1, ceh-38, K06H7.1, Y44A6D.5, ndua-5, R07D5.2, F08D12.2, T23F2.3, iglr-1, M03E7.3, srbc-43, dpy-30, srb-2, C27A2.8, Y40B1B.7, K08C9.10, drd-10, col-96, K09H9.8, T08G5.7,
fbxa-188, Y48G9A.12, unk-1, czw-1, Y46G5A.18, nhr-287, rplp-2.2, gly-10, luc-7L, K04C2.5, pqn-72, dgtr-1, Y102A5C.2, rpl-28, chil-16, ani-2, mrpl-11, Y105E8A.14, ZK742.6, klp-7, W05E10.2, frm-8, sms-5, let-391, snx-1,
acs-18, ZK945.6, dyf-19, srz-94, nfs-1, gcna-1, R09H10.6, Y51A2B.5, fkh-7, taap-1, F44G4.1, F32B6.4, idhb-1, T23D8.3, E02H9.9, zip-10, raga-1, K07A12.1, F58H1.8, T19H12.3, osta-1, gfi-1, fbxc-25, Y2H9A.4, srz-23,
F58G1.9, col-75, mrps-9, F31E8.4, srw-83, sem-4, F52C9.3, fbxa-69, dlk-1, H19J13.2, srp-6, srh-185, djr-1.1, D1069.3, W09D10.5, C01G10.9, vps-37, mltn-1, nhr-280, sdz-2, F59C6.3, frm-5.1, fbxa-17, K11G9.5, nucl-1,
T12D8.10, nhr-17, fbxa-149, ergi-1, C10G8.8, Y77E11A.7, dot-1.3, tbc-2, M106.7, srd-48, col-44, W02H5.8, F11F1.8, ZK353.3, C23G10.7, C49A9.10, pals-20, irx-1, C30E1.2, srsx-31, coa-4, nduv-3, ilys-6, Y38C9B.3, fbxc-50,
srz-96, K04C2.2, F56C3.5, str-169, gcc-1, cdc-25.3, dsl-6, C54G4.9, mttu-1, Y113G7B.12, gck-3, F45D11.15, mec-6, sri-37, fbxb-112, Y49E10.10, Y105E8A.1, gpa-15, C25F9.14, F29B9.11, mthf-1, reps-1, mboa-5, nhr-133, C04G2.5,
set-25, icap-1, Y51H4A.22, nspa-4, F25B4.8, cyb-2.2, bbs-5, F49D11.3, got-2.2, T03F6.7, F29A7.8, T26E3.6, sws-1, trpp-11, R01H2.4, suf-1, tbb-2, C17D12.5, W01C8.1, F54E4.4, Y55F3BR.7, brc-2, ZK1290.15, C16B8.4, F32B4.2,
Y73B6BL.45, C33E10.1, C31E10.5, T24C2.3, T05C12.1, Y11D7A.7, bath-15, snb-6, dcp-66, Y65B4A.4, F23B12.7, kri-1, cec-4, Y81G3A.2, R09H10.7, Y47G6A.14, C49A9.4, Y64G10A.7, F28B3.6, dmsr-6, pals-10, C34F6.11, K09B11.5, twk-47, sel-13,
R08D7.7, F13H8.1, gcy-31, nhr-176, srt-63, K08H10.10, let-607, C44C10.11, W04B5.5, glam-5, vig-1, C18H7.4, C28A5.6, spe-4, sta-1, DH11.5, F56C11.3, pmr-1, T19D12.5, srg-67, ugt-29, T12A2.5, Y7A9A.1, C14A4.6, F26F2.7,
fbxb-31, mip-1, comp-1, scpl-1, T10H9.8, osm-5, T10B5.8, tomm-70, prmt-5, ZK418.11, amx-3, R10D12.1, acl-3, cyp-33C1, unc-53, sike-1, nra-2, efr-3, cox-4, sec-10, dhs-9, gad-1, aex-1, C34B2.9, kvs-2,
hyl-1, C27A7.8, F46C8.8, chil-21, cox-6C, unc-69, T05A7.11, F28B3.10, F38B6.2, wdr-48, C12D5.9, ubql-1, ZK856.11, aprt-1, pes-1, F54B3.1, F56C4.2, T05A7.1, F13G3.10, D1007.9, depd-5, F17C8.6, Y41C4A.9, his-2, F44E5.4,
oac-59, clec-61, C33G8.2, ent-3, nhr-286, smg-2, cosa-1, T13G4.4, sre-16, pugs-6, W03D8.10, C33F10.11, ins-32, R05C11.4, C03B8.2, ZK686.2, hst-3.2, C34B2.4, mrpl-55, str-262, lgc-7, acp-4, lars-1, R09E10.1, lpr-4,
Y41D4A.3, nhr-188, pifk-1B, Y116A8C.10, T03F7.6, C03B8.3, alh-10, Y111B2A.12, F37A4.2, pisy-1, T20G5.9, rabr-2, grd-16, smf-3, F56C3.3, ttr-27, rpb-10, ccar-1, M01E5.2, lrp-2, str-81, gtnt-26, ebp-2, W04A8.5, lsm-5,
DY3.8, B0416.3, Y47G6A.25, ssp-16, nlp-15, C15H9.9, nhr-165, dct-10, mex-6, Y105C5A.22, R04F11.2, C56C10.7, T10B10.8, twk-40, K02E10.6, sli-1, mon-2, egl-45, D1086.18, BE10.5, B0238.9, elks-1, asm-2, C06C3.7, kin-26,
nhr-20, ZK1321.4, ugt-47, Y53G8AR.1, CE7X_3.1, T23B3.1, fask-1, Y51A2B.16, Y66D12A.21, bus-18, F32B5.2, got-2.1, mbd-2, mig-18, rfc-4, K09D9.3, fbxc-26, aakg-4, F28C1.1, mogs-1, C18C4.7, nhr-223, cas-1, Y50D4A.4, C34F11.8,
sorb-1, srh-7, srg-56, col-2, ZK154.5, mks-3, wht-1, T05B4.12, R10D12.10, F49C5.10, hip-1, C30F12.2, algn-14, F43G9.21, dvc-1, rpl-37.2, T14G8.3, mca-1, ssup-72, srz-62, C03B1.4, B0432.6, prel-1, bgnt-1.3, ZC190.5,
crn-1, abu-2, dhs-29, nep-18, srg-15, K01D12.7, R53.8, syx-5, vdac-1, C43C3.4, Y47H9B.2, sru-1, fbxc-35, K08D8.6, egl-38, C54F6.12, bgnt-1.2, Y57G11C.1142, K08H2.3, vkmt-1, C17F3.3, vha-9, T28C12.2, C11G10.1, F56F4.8,
F37B4.10, F13A7.12, nhr-148, C01B4.7, taf-5, ZK688.9, nhr-171, C09H5.7, npr-40, fbxa-221, srw-31, chd-1, K07A1.20, D1022.9, F40G12.7, EEED8.18, K08C7.1, gtap-2, C48E7.7, C47E12.13, Y102A5C.4, sma-6, fbxc-28, W04B5.3, ubc-7,
srw-66, ZK856.5, ZK616.3, kel-3, gpa-9, irld-14, nspd-7, M04C9.1, col-147, M03B6.5, D2021.4, rft-2, ent-2, C10C5.4, hmg-4, lmtr-3, F49F1.12, immp-2, F44G3.7, mcm-4, srh-299, D2030.8, pcp-1, F58F12.3, F01D5.1,
mau-2, Y108F1.1, sfxn-1.4, T08G5.15, mps-4, Y57G11A.4, E01G6.2, srlf-12, C26C6.8, K04F10.1, arx-5, F55D12.6, zipt-11, C04G2.10, H10E21.4, F07G6.10, sas-5, T20B12.7, adr-1, F23F1.6, rbm-34, srx-74, gpa-17, C50F7.5, E01B7.2,
let-805, rga-6, trh-1, sin-3, fbxb-49, prp-6, C43E11.9, exos-1, mrpl-37, clec-88, C45E5.3, ham-2, odr-4, F16F9.4, Y54E5B.2, Y82E9BR.3, F54D12.1, mvk-1, arrd-28, M70.1, mis-12, C18A11.4, F42C5.9, srlf-7, D1081.4,
C07E3.4, T12D8.9, moc-2, mig-14, C04E12.4, W03F11.5, bath-36, nol-58, gcy-29, nol-9, F52B10.3, srlf-5, R12C12.8, srbc-68, rsp-5, F48F5.6, atg-3, fbxb-20, cutc-1, fipr-21, ckb-2, sde-2, srsx-14, rrc-1, T26E4.4,
nhr-39, srlf-9, apg-1, rsl-24D1, nspb-8, wve-1, mics-1, wdr-20, ssp-33, dli-1, Y60A9.3, C13F10.5, F54D10.5, W03D2.9, vamp-7, Y116A8C.25, parg-2, D1086.11, trm-61A, ifta-2, fbxb-56, fbxa-76, T04G9.4, ZK970.8, bltp-3B,
C55C3.3, nhr-238, chil-7, swd-2.2, C25F9.10, C17H12.8, hsp-4, F01D5.2, tba-2, srw-68, yars-1, Y6G8.2, F33D4.6, galt-1, twk-6, sax-1, clec-48, ZK1320.2, kin-3, eif-3.E, T22F3.12, let-49, ZC196.8, W10D9.3, R03G8.3,
col-121, gst-32, Y37E11B.1, imp-3, ZK858.2, C31H5.4, prg-1, wrt-5, Y102F5A.1, ZC15.10, B0222.5, mec-4, nxt-1, F49C5.3, ZK105.8, gana-1, snu-66, K10C9.1, ergi-3, Y57G11B.6, F40G9.9, chat-1, W03D8.9, oaz-1, hlh-11
